cellular response to pheromone
Candida tropicalis MYA-3404, Gene Ontology annotations

Any process that results in a change in state or activity of a cell (in terms of movement, secretion, enzyme production, gene expression, etc.) as a result of a pheromone stimulus.

Identifier: GO:0071444
Synonyms: cellular pheromone response
Parent terms: is a response to pheromone; is a cellular response to chemical stimulus
Child terms with annotated genes: response to pheromone triggering conjugation with cellular fusion (5); response to pheromone regulating conjugation with mutual genetic exchange (1)
Aspect: biological process
Evidence codes: IEA electronic annotation

Genes annotated directly: acts upstream of or within, IEA (11):
- CTRG_01407 (uncharacterized protein)
- CTRG_02182 (uncharacterized protein)
- CTRG_02784 (guanine nucleotide exchange factor)
- CTRG_05786 (CORVET complex subunit)
- MFALPHA (mating pheromone alpha)
- MNN4-4 (Mnn4-4p)
- PEP12 (SNAP receptor)
- PEP7 (Pep7p)
- SST2 (GTPase-activating protein)
- STE2 (alpha-factor pheromone receptor)
- VPS21 (Rab family GTPase)

Further genes annotated to more specific terms (4):
- YPS7 (putative aspartic endopeptidase)
- GPA2 (guanine nucleotide-binding protein subunit alpha)
- SAP30 (aspartyl protease SAP30)
- SSY1 (Ssy1p)
